sensitization (GO:0046960)
Drosophila melanogaster, FlyEnrichr library GO Biological Process GeneRIF Predicted zscore

Set type: genes predicted for the term from their co-expression with genes already linked to it

Genes (34):
Ada3 alpha-Cat Apc2 aPKC Cbp80 Cdc6 CtBP CycC Dcp-1 dlp Drice ebi Ephrin exd Fign fz gammaTub23C Grip75 Hel25E hpo ix kuk MED24 pea pnut
Septin5 smo SoYb Su(H) SuUR tld Traf6 Utx wls
